Organism: Homo sapiens
Source: DSigDB
Evidence: kinase inhibitor profiling, Kinome Scan panel

Targets (12):
- CLK1 (CDC like kinase 1): Kd 630.0 nM
- CSF1R (colony stimulating factor 1 receptor): Kd 4.9 nM
- DDR2 (discoidin domain receptor tyrosine kinase 2): Kd 120.0 nM
- EGFR (epidermal growth factor receptor): Kd 410.0 nM; Kd 870.0 nM; Kd 210.0 nM; Kd 400.0 nM
- FLT3 (fms related receptor tyrosine kinase 3): Kd 9.1 nM; Kd 410.0 nM; Kd 29.0 nM; Kd 310.0 nM
- IRAK3 (interleukin 1 receptor associated kinase 3): Kd 730.0 nM
- KIT (KIT proto-oncogene, receptor tyrosine kinase): Kd 29.0 nM; Kd 6.0 nM; Kd 23.0 nM; Kd 3.8 nM
- MAP4K5 (mitogen-activated protein kinase kinase kinase kinase 5): Kd 780.0 nM
- NTRK1 (neurotrophic receptor tyrosine kinase 1): Kd 450.0 nM
- NTRK2 (neurotrophic receptor tyrosine kinase 2): Kd 740.0 nM
- PDGFRA (platelet derived growth factor receptor alpha): Kd 2.4 nM
- PDGFRB (platelet derived growth factor receptor beta): Kd 4.5 nM

Compound: MLN-518
